Relations of Homo sapiens RPLP2P3 in curated interaction databases, through Pathway Commons

RPLP2P3 interacts with EWSR1 (BioGRID) [PMID 24999758].